# PMC5467707 F3

Organism: Homo sapiens
Source: Enrichr library PFOCR Pathways 2023
Set type: genes read from a pathway figure of a published paper
Resource: https://pfocr.wikipathways.org/

Genes (12):
BAX, BDNF, CASP3, CASP9, HTT, MSN, REST, SIN3A, SOD2, TAF4, TBP, UCP1

Study: PMC5467707
